GO term: thioredoxin-disulfide reductase (NADPH) activity
Species: Bos taurus
Database: Gene Ontology annotations
Description: Catalysis of the reaction: thioredoxin-dithiol + NADP+ = thioredoxin-disulfide + H+ + NADPH.
Identifier: GO:0004791
Synonyms: NADPH:oxidized thioredoxin oxidoreductase activity; thioredoxin reductase (NADPH) activity; thioredoxin-disulfide reductase (NADP) activity
Parent terms: is a antioxidant activity; is a protein-disulfide reductase [NAD(P)H] activity
Aspect: molecular function
Evidence codes: IBA biological aspect of ancestor; IDA direct assay; IEA electronic annotation; ISS sequence or structural similarity

Genes annotated directly (5):
- NXN (nucleoredoxin): enables, IEA; IBA
- TXNRD3 (thioredoxin reductase 3): enables, IEA
- SELENOT (selenoprotein T): enables, IEA; ISS; IBA
- TXNRD1 (thioredoxin reductase 1): enables, IEA; ISS; IBA
- TXNRD2 (thioredoxin reductase 2): enables, IDA PMID:10447675; IEA; IBA
